# Color blindness

Organism: Homo sapiens
Source: DisGeNET, all sources
Class: Disease or Syndrome

Score 0.3 or more (5):
CNGA3 PDE6H GNAT2 ATF6 CNGB3

Score below 0.1, mostly text-mined (28):
G6PD, F9, TAS2R38, PTCH1, RET, CCDC6, OPN1SW, CREBBP, CUX1, EIF4E, IK, INS, MYP1, NFKB2, OAS3, OPA1, OPN1LW, PMEL, DYRK3, AIFM1, SART3, TPX2, SND1, PAG1, PCBP4,
NAA50, AMN, ASCC2

UMLS: C0242225
